Gene list: GOBP_INTERLEUKIN_2_PRODUCTION
Species: Homo sapiens
Database: MSigDB 2026.2.Hs, GO biological process
Description: interleukin-2 production
Exact source: GO:0032623

Members (63):
- ANXA1 (annexin A1)
- CARD11 (caspase recruitment domain family member 11)
- CCR2 (C-C motif chemokine receptor 2)
- CD28 (CD28 molecule)
- CD34 (CD34 molecule)
- CD4 (CD4 molecule)
- CD80 (CD80 molecule)
- CD86 (CD86 molecule)
- CLEC7A (C-type lectin domain containing 7A)
- CR1 (complement C3b/C4b receptor 1 (Knops blood group))
- DEFB124 (defensin beta 124)
- FOXP3 (forkhead box P3)
- GBP1 (guanylate binding protein 1)
- GLMN (glomulin)
- GPR174 (G protein-coupled receptor 174)
- HAVCR2 (hepatitis A virus cellular receptor 2)
- HDAC7 (histone deacetylase 7)
- HOMER2 (homer scaffold protein 2)
- HOMER3 (homer scaffold protein 3)
- IL17F (interleukin 17F)
- IL1A (interleukin 1 alpha)
- IL1B (interleukin 1 beta)
- IRF4 (interferon regulatory factor 4)
- KAT5 (lysine acetyltransferase 5)
- LAPTM5 (lysosomal protein transmembrane 5)
- LILRB4 (leukocyte immunoglobulin like receptor B4)
- MALT1 (MALT1 paracaspase)
- MAP3K7 (mitogen-activated protein kinase kinase kinase 7)
- MIR181C (microRNA 181c)
- NAV3 (neuron navigator 3)
- NR1H4 (nuclear receptor subfamily 1 group H member 4)
- PDE4B (phosphodiesterase 4B)
- PDE4D (phosphodiesterase 4D)
- PLCG2 (phospholipase C gamma 2)
- PNP (purine nucleoside phosphorylase)
- PRKACA (protein kinase cAMP-activated catalytic subunit alpha)
- PRKD2 (protein kinase D2)
- PRNP (prion protein (Kanno blood group))
- PSMA1 (proteasome 20S subunit alpha 1)
- PSMA2 (proteasome 20S subunit alpha 2)
- PSMA3 (proteasome 20S subunit alpha 3)
- PSMA4 (proteasome 20S subunit alpha 4)
- PSMA5 (proteasome 20S subunit alpha 5)
- PSMA6 (proteasome 20S subunit alpha 6)
- PSMA7 (proteasome 20S subunit alpha 7)
- PSMB1 (proteasome 20S subunit beta 1)
- PSMB10 (proteasome 20S subunit beta 10)
- PSMB2 (proteasome 20S subunit beta 2)
- PSMB3 (proteasome 20S subunit beta 3)
- PSMB4 (proteasome 20S subunit beta 4)
- PSMB8 (proteasome 20S subunit beta 8)
- PSMB9 (proteasome 20S subunit beta 9)
- PTPRC (protein tyrosine phosphatase receptor type C)
- RUNX1 (RUNX family transcription factor 1)
- SPTBN1 (spectrin beta, non-erythrocytic 1)
- STOML2 (stomatin like 2)
- TBX21 (T-box transcription factor 21)
- TNFAIP3 (TNF alpha induced protein 3)
- TRAF2 (TNF receptor associated factor 2)
- TRAF6 (TNF receptor associated factor 6)
- VSIG4 (V-set and immunoglobulin domain containing 4)
- XCL1 (X-C motif chemokine ligand 1)
- ZFP36 (ZFP36 zinc finger CCCH-type)
